INTS5 (Homo sapiens): relations recorded in curated interaction databases

INTS5 interacts with APLNR (BioGRID) [PMID 33961781]; AQP3 (BioGRID) [PMID 33961781]; BCAR1 (BioGRID) [PMID 33001583]; BSG (IntAct/BioGRID) [PMID 26186194, 28514442, 33961781]; CD3D (BioGRID) [PMID 33961781]; CD70 (IntAct/BioGRID) [PMID 28514442, 33961781]; CD79B (IntAct/BioGRID) [PMID 28514442, 33961781]; CHRM4 (IntAct/BioGRID) [PMID 28514442, 33961781]; CIC (BioGRID) [PMID 29844126]; CIT (BioGRID) [PMID 31586073]; CLEC14A (BioGRID) [PMID 33961781]; CLEC2D (BioGRID) [PMID 33961781]; CLU (IntAct/BioGRID) [PMID 28514442]; CMTM8 (BioGRID) [PMID 33961781]; CNOT1 (IntAct/BioGRID) [PMID 26496610]; CXCR4 (BioGRID) [PMID 33961781]; CYB5B (BioGRID) [PMID 33961781]; DOT1L (BioGRID) [PMID 35850772]; E2F3 (IntAct) [PMID 22157815]; EFNA4 (BioGRID) [PMID 33961781]; ESR1 (IntAct/BioGRID) [PMID 31527615]; ESR2 (BioGRID) [PMID 29509190]; FFAR1 (BioGRID) [PMID 33961781]; GLMP (IntAct/BioGRID) [PMID 28514442, 33961781]; GPR17 (BioGRID) [PMID 33961781].
INTS5 interacts with GPR182 (BioGRID) [PMID 33961781]; GPR45 (BioGRID) [PMID 33961781]; GYPA (BioGRID) [PMID 33961781]; GZMH (BioGRID) [PMID 33961781]; H4C1 (BioGRID) [PMID 30804502]; H4C11 (BioGRID) [PMID 30804502]; H4C12 (BioGRID) [PMID 30804502]; H4C13 (BioGRID) [PMID 30804502]; H4C14 (BioGRID) [PMID 30804502]; H4C15 (BioGRID) [PMID 30804502]; H4C16 (BioGRID) [PMID 30804502]; H4C2 (BioGRID) [PMID 30804502]; H4C3 (BioGRID) [PMID 30804502]; H4C4 (BioGRID) [PMID 30804502]; H4C5 (BioGRID) [PMID 30804502]; H4C6 (BioGRID) [PMID 30804502]; H4C8 (BioGRID) [PMID 30804502]; H4C9 (BioGRID) [PMID 30804502]; HCST (BioGRID) [PMID 33961781]; HLA-B (IntAct/BioGRID) [PMID 26186194, 28514442, 33961781]; INTS1 (BioGRID) [PMID 20133760, 35271311]; INTS10 (BioGRID) [PMID 16239144, 20133760]; INTS11 (BioGRID) [PMID 20133760]; INTS12 (BioGRID) [PMID 20133760]; INTS13 (BioGRID) [PMID 20133760].
INTS5 interacts with INTS14 (IntAct/BioGRID) [PMID 20133760, 26496610]; INTS15 (BioGRID) [PMID 20133760, 26344197]; INTS2 (BioGRID) [PMID 20133760]; INTS3 (BioGRID) [PMID 20133760]; INTS4 (BioGRID) [PMID 20133760, 26344197]; INTS6 (BioGRID) [PMID 20133760, 34004147]; INTS6L (BioGRID) [PMID 20133760, 33961781]; INTS7 (BioGRID) [PMID 20133760, 26344197]; INTS8 (IntAct/BioGRID) [PMID 20133760, 33548203, 33961781]; INTS9 (BioGRID) [PMID 20133760, 26344197, 35271311]; KCNE1 (BioGRID) [PMID 33961781]; KRTAP10-8 (IntAct/BioGRID) [PMID 32296183]; LAMP3 (IntAct/BioGRID) [PMID 28514442, 33961781]; LMBR1L (BioGRID) [PMID 31073040]; LRRC25 (BioGRID) [PMID 33961781]; MAGEA8 (BioGRID) [PMID 33961781]; MAPK8IP2 (BioGRID) [PMID 33961781]; MELTF (BioGRID) [PMID 33961781]; MGARP (BioGRID) [PMID 33961781]; MKI67 (IntAct/BioGRID) [PMID 26949251]; NABP1 (BioGRID) [PMID 20133760]; NABP2 (BioGRID) [PMID 20133760, 33961781]; NAIF1 (BioGRID) [PMID 20133760]; NELFE (BioGRID) [PMID 35271311]; NPTN (BioGRID) [PMID 33961781].
INTS5 interacts with NPY2R (IntAct/BioGRID) [PMID 28514442, 33961781]; NTRK1 (BioGRID) [PMID 25921289]; OBSL1 (BioGRID) [PMID 31343991]; OPALIN (BioGRID) [PMID 33961781]; PALD1 (BioGRID) [PMID 33961781]; PCDHA12 (IntAct/BioGRID) [PMID 28514442]; PLEKHA4 (BioGRID) [PMID 31091453]; POLR2A (BioGRID) [PMID 20133760]; POLR2B (BioGRID) [PMID 20133760]; POLR2C (BioGRID) [PMID 20133760]; POLR2D (BioGRID) [PMID 20133760]; POLR2E (BioGRID) [PMID 20133760]; POLR2G (BioGRID) [PMID 20133760]; POLR2H (BioGRID) [PMID 20133760]; POLR2J (BioGRID) [PMID 20133760]; POLR2K (BioGRID) [PMID 35271311]; POLR2L (BioGRID) [PMID 20133760]; PPP2CA (IntAct/BioGRID) [PMID 26496610, 28330616]; PPP2CB (BioGRID) [PMID 20133760]; PPP2R1A (IntAct/BioGRID) [PMID 20133760, 28330616, 33961781]; PPP2R1B (BioGRID) [PMID 20133760]; PSMD14 (BioGRID) [PMID 30745168]; PTH2R (BioGRID) [PMID 33961781]; RNF4 (BioGRID) [PMID 29180619]; S100A6 (BioGRID) [PMID 33961781].
INTS5 interacts with SEM1 (BioGRID) [PMID 16239144]; SGCA (BioGRID) [PMID 33961781]; SKA3 (IntAct/BioGRID) [PMID 26496610]; SLC18A2 (BioGRID) [PMID 33961781]; TACSTD2 (BioGRID) [PMID 33961781]; TGOLN2 (IntAct/BioGRID) [PMID 26186194, 28514442]; TMEM171 (IntAct/BioGRID) [PMID 26186194, 28514442, 33961781]; TMEM9B (BioGRID) [PMID 33961781]; TNF (IntAct/BioGRID) [PMID 26186194, 28514442, 33961781]; TOMM22 (IntAct/BioGRID) [PMID 28514442, 33961781]; TOP3B (BioGRID) [PMID 35748872]; TRIM67 (BioGRID) [PMID 36215168]; UPK2 (BioGRID) [PMID 33961781]; VSIG4 (BioGRID) [PMID 33961781]; YTHDC1 (BioGRID) [PMID 34048709]; ZMYND8 (BioGRID) [PMID 20133760]; ZNF592 (BioGRID) [PMID 20133760]; ZNF687 (BioGRID) [PMID 20133760].
INTS5 is in a complex with BRCA2 (CORUM) [PMID 16239144]; INTS1 (IntAct/CORUM) [PMID 14681455, 16239144, 32647223, 32697989, 33548203]; INTS10 (IntAct/CORUM) [PMID 14681455, 16239144, 32647223, 32697989, 33548203]; INTS11 (IntAct/CORUM) [PMID 14681455, 16239144, 32647223, 32697989, 33548203]; INTS12 (IntAct/CORUM) [PMID 14681455, 16239144, 32647223, 32697989, 33548203]; INTS13 (IntAct) [PMID 14681455, 32647223, 32697989, 33548203]; INTS14 (IntAct) [PMID 14681455, 32647223, 32697989, 33548203]; INTS2 (IntAct/CORUM) [PMID 14681455, 16239144, 32647223, 32697989, 33548203]; INTS3 (IntAct/CORUM) [PMID 14681455, 16239144, 32647223, 32697989, 33548203]; INTS4 (IntAct/CORUM) [PMID 14681455, 16239144, 32647223, 32697989, 33548203]; INTS6 (IntAct/CORUM) [PMID 14681455, 16239144, 32647223, 32697989, 33548203]; INTS7 (IntAct/CORUM) [PMID 14681455, 16239144, 32647223, 32697989, 33548203]; INTS8 (IntAct/CORUM) [PMID 14681455, 16239144, 32647223, 32697989, 33548203]; INTS9 (IntAct/CORUM) [PMID 14681455, 16239144, 32647223, 32697989, 33548203]; LENG8 (CORUM) [PMID 16239144]; POLR2A (CORUM) [PMID 16239144]; POLR2B (CORUM) [PMID 16239144]; SAC3D1 (CORUM) [PMID 16239144]; SEM1 (CORUM) [PMID 16239144].